Organism: Rattus norvegicus
Source: miEAA, GO Annotations indirect mature

microRNAs (12):
- rno-miR-19b-3p
- rno-miR-132-3p
- rno-miR-26a-5p
- rno-miR-29a-3p
- rno-miR-21-5p
- rno-miR-351-5p
- rno-miR-216a-5p
- rno-miR-144-3p
- rno-miR-290
- rno-miR-212-3p
- rno-miR-21-3p
- rno-miR-26b-5p

microRNA set: negative regulation of peptidyl-serine phosphorylation (GO:0033137)
